Disease: Fuhrmann syndrome
Species: Rattus norvegicus
Database: Rat Genome Database disease ontology annotations
Description: A bone development disease that is characterized by bowing of the femora, aplasia or hypoplasia of the fibulae and poly-, oligo-, and syndactyly that has material basis in autosomal recessive inheritance of homozygous mutation in the Wnt family member 7A (WNT7A) gene on chromosome 3p25.
Identifier: DOID:0090067
Synonyms: FIBULAR APLASIA OR HYPOPLASIA, FEMORAL BOWING AND POLY-, SYN-, AND OLIGODACTYLY
Parent terms: is a autosomal recessive disease; is a bone development disease; is a syndrome; is a Congenital Foot Deformities; is a Congenital Hand Deformities
Evidence codes: ISO sequence orthology; ISS sequence or structural similarity

Genes annotated directly (1):
- Wnt7a (Wnt family member 7A): ISO from CTD; ISO from OMIM; ISO from ClinVar PMID:25741868; 1 more
